Organism: Homo sapiens
Source: Enrichr library DisGeNET
Set type: genes associated with a disease
Resource: https://www.disgenet.org

Genes (2210):
DELEC1, SEPTIN7, AAVS1, ABCA1, ABCA4, ABCB1, ABCB6, ABCC1, ABCC3, ABCC6, ABCG2, ABL1, ABL2, ACAT1, ACE, ACHE, ACKR3, ACLY, ACP3, ACSL5, ACTR2, ACTR3, ACVR1, ADA2, ADAM10,
ADAM11, ADAM17, ADAM19, ADAM22, ADAM23, ADAM3A, ADAM8, ADAMTS1, ADAMTS4, ADAMTS5, ADAMTS8, ADAMTS9-AS2, ADAR, ADCY10, ADCY2, ADCY8, ADCYAP1, ADCYAP1R1, ADD3, ADGRB1, ADGRE5, ADGRL4, ADM, ADRA1A, ADRA2B,
ADRB2, AEBP1, AGER, AGO2, AGPS, AHR, AHSA1, AICDA, AIF1, AIFM1, AIMP2, AJAP1, AKAP12, AKAP6, AKR1B1, AKR1C3, AKT1, AKT1S1, AKT2, AKT3, ALAD, ALDH1A1, ALDH1A3, ALK, AMBP,
AMPD1, ANGPT1, ANGPT2, ANGPT4, ANGPTL1, ANGPTL2, ANKRD36B, ANP32B, ANPEP, ANXA1, ANXA2, ANXA5, ANXA6, ANXA7, AP5Z1, APAF1, APC, APEX1, APLN, APLNR, APOBEC3A, APOBEC3A_B, APOC2, APOD, APP,
APPL2, APRT, AQP1, AQP4, AQP9, AR, ARAF, ARCN1, AREG, ARF6, ARHGAP24, ARHGAP35, ARHGEF2, ARHGEF26, ARHGEF5, ARHGEF6, ARHGEF7, ARL4A, ARL4D, ARR3, ARRB1, ARSA, ASCC1, ASCL1, ASH2L,
ASIC1, ASIC2, ASPA, ASPM, ATF1, ATF2, ATF5, ATG4D, ATG5, ATG7, ATIC, ATM, ATN1, ATP1B2, ATP23, ATP6V0A2, ATR, ATRN, ATRX, AURKA, AURKB, AXIN2, AXL, B2M, BAD,
BAG1, BAK1, BAP1, BAX, BBC3, BCAN, BCAR1, BCAT1, BCL10, BCL2, BCL2A1, BCL2L1, BCL2L12, BCL2L2, BCL2L2-PABPN1, BCL6, BDH1, BDKRB1, BDKRB2, BDNF, BECN1, BEX2, BHLHE22, BICRA, BIK,
BIRC5, BIRC6, BMAL1, BMI1, BMP4, BMP7, BMPR1A, BNIP3, BRAF, BRAP, BRCA2, BRCC3, BRD2, BRD7, BRD8, BRMS1, BRS3, BSG, BTF3, BTG2, C10orf88, C1QBP, C20orf181, C2orf80, CA9,
CAB39, CACNA2D2, CACNA2D3, CACYBP, CADM1, CADM3, CADM4, CALD1, CALM1, CALM2, CALM3, CALR, CAMK2B, CAMKMT, CAMP, CAMTA1, CAPG, CAPNS1, CARD10, CASC2, CASP1, CASP3, CASP7, CASP8, CASP9,
CASR, CASZ1, CAT, CAV1, CAV2, CBL, CBLL2, CBX5, CBX7, CCDC26, CCK, CCKAR, CCKBR, CCL2, CCL20, CCL22, CCL5, CCL7, CCL8, CCN1, CCN2, CCN3, CCNB1, CCNB2, CCND1,
CCND2, CCND3, CCNE1, CCNG2, CCNH, CCNY, CCR10, CCR2, CCR4, CCR5, CCR6, CCR7, CD109, CD151, CD163, CD164, CD24, CD247, CD27, CD274, CD276, CD34, CD40, CD40LG, CD44,
CD46, CD53, CD63, CD69, CD70, CD74, CD80, CD81, CD86, CD8A, CD9, CD93, CDC123, CDC20, CDC25A, CDC25B, CDC25C, CDC42, CDC42EP1, CDH1, CDH11, CDH13, CDH2, CDH5, CDK1,
CDK18, CDK2, CDK2AP2, CDK4, CDK6, CDK7, CDKN1A, CDKN1B, CDKN1C, CDKN2A, CDKN2B, CDKN2B-AS1, CDKN2C, CDKN2D, CDKN3, CDX1, CEACAM5, CEBPB, CELF1, CELF2, CENPU, CES2, CETN3, CFAP97, CFC1,
CFH, CFLAR, CHAF1A, CHD5, CHEK1, CHEK2, CHI3L1, CHKA, CHL1, CHPT1, CIB1, CIC, CIITA, CISD2, CISH, CITED4, CLCN2, CLCN3, CLCN4, CLCN5, CLCN7, CLDN5, CLEC2D, CLIC1, CLIC4,
CLK1, CLPTM1L, CLTC, CLU, CMA1, CMPK1, CMPK2, CNOT1, CNR1, CNTF, CNTFR, CNTN1, CNTN2, CNTNAP1, CNTNAP2, CNTRL, COL11A1, COL11A2, COL18A1, COL1A1, COL4A1, COL4A3, COL9A1, COL9A2, COL9A3,
COMMD3-BMI1, COMP, COP1, CORO1C, COX5A, COX8A, CP, CPA1, CPAP, CPB2, CPE, CPEB1, CPOX, CPZ, CRABP2, CREB1, CREB3L1, CREBBP, CRIPTO, CRISP2, CRK, CRLF3, CRNDE, CRYAB, CSE1L,
CSF1, CSF1R, CSF2, CSF3, CSK, CST12P, CST3, CST6, CTAG1A, CTAG1B, CTBP2, CTC1, CTCF, CTNNB1, CTNNBIP1, CTNNBL1, CTNND1, CTNND2, CTR9, CTSB, CTSD, CTSK, CTSL, CUX1, CX3CL1,
CX3CR1, CXADR, CXADRP1, CXCL1, CXCL10, CXCL11, CXCL12, CXCL16, CXCL2, CXCL3, CXCL8, CXCL9, CXCR3, CXCR4, CXCR6, CYB561, CYC1, CYGB, CYLD, CYP11A1, CYP19A1, CYP1A1, CYP1B1, CYP27B1, CYP2A7,
CYP2B6, CYP2E1, CYP4B1, DACH1, DACT2, DAO, DAP, DAP3, DAPK1, DAXX, DBH, DBN1, DCC, DCK, DCLK1, DCN, DCT, DCTN4, DCTN6, DCUN1D1, DCX, DDIT3, DDR1, DDX19A, DDX23,
DDX3X, DDX46, DDX5, DDX6, DECR1, DEFB103A, DEFB103B, DHDDS, DHX15, DHX16, DIABLO, DIAPH2, DICER1, DIRAS1, DIRAS3, DKK1, DKK2, DKK3, DLG4, DLGAP3, DLK1, DLL1, DLL3, DLL4, DMBT1,
DMD, DMXL1, DNAJA3, DNASE1L3, DNER, DNM2, DNMT1, DNMT3B, DOCK1, DPP4, DRD2, DSC3, DSTN, DTX1, DTX3L, DUOXA1, DUSP1, DUSP2, DUSP26, DUSP4, DVL2, DYNC2H1, DYRK1A, E2F1, E2F2,
E2F3, EBAG9, ECRG4, ECT2, EDN1, EDNRA, EDNRB, EEF1A2, EEF1B2P2, EEF2K, EFEMP1, EFNA1, EFNB2, EFNB3, EGF, EGFL7, EGFR, EGLN2, EGLN3, EGR1, EHD3, EIF2AK1, EIF2AK3, EIF3A, EIF3D,
EIF3E, EIF4E, EIF4EBP1, ELAVL1, ELF4, ELK4, ELMO1, ELP1, EMC10, EMP1, EMP2, EMP3, ENG, ENO2, ENTPD1, EP300, EPAS1, EPHA1, EPHA2, EPHA3, EPHA4, EPHA5, EPHA8, EPHB1, EPHB2,
EPHB4, EPO, EPOR, ERBB2, ERBB3, ERBB4, ERCC1, ERCC2, ERCC3, ERCC4, ERCC5, ERCC6, EREG, ERN1, ERRFI1, ERVK-20, ERVK-6, ERVW-1, ERVW-4, ESR1, ESR2, ESRRG, ETFA, ETS1, ETV4,
EXT1, EZH2, EZR, F10, F11R, F2, F2R, F2RL1, F2RL3, F3, F7, FABP7, FADD, FAM107A, FAM131B, FAM168B, FANCD2, FAP, FAS, FASLG, FASN, FAT1, FBLIM1, FBP1, FBXW7,
FCER1A, FCGR1A, FECH, FEN1, FGF1, FGF13, FGF2, FGF7, FGF9, FGFR1, FGFR2, FGFR3, FGL2, FHOD3, FKBP2, FKBP5, FLNB, FLNC, FLT1, FLT3, FLT3LG, FN1, FOCAD, FOS, FOSB,
FOSL1, FOXA2, FOXM1, FOXO1, FOXO3, FOXO4, FOXP1, FOXP3, FOXQ1, FPGS, FPR1, FPR2, FRAT1, FREM2, FSCN1, FSTL1, FTH1, FTX, FUBP1, FURIN, FUT4, FXN, FYN, FZD2, FZD4,
FZD7, G6PC1, GAB2, GAB3, GABPA, GAD1, GADD45A, GAL, GAL3ST1, GAPDH, GAS1, GAS5, GAS6, GAS7, GAST, GATA4, GATA6, GATAD2B, GATD3, GATD3B, GBP1, GBP3, GDE1, GDF15, GDNF,
GEMIN2, GEMIN7, GFAP, GFER, GFM1, GFOD3P, GFRA1, GGT7, GHSR, GIPC1, GJA1, GJB1, GLB1, GLI1, GLI2, GLIPR1, GLIPR2, GLIS3, GLO1, GLS, GLS2, GLUD1, GLUD2, GLUL, GMFG,
GOLPH3, GOPC, GORASP1, GPNMB, GPR26, GPR42, GPX1, GRAP2, GRB2, GRIA1, GRIA2, GRIA4, GRIN2B, GRM2, GRM3, GRM5, GRP, GSC, GSDMC, GSK3B, GSN, GSS, GSTK1, GSTM1, GSTM3,
GSTP1, GSTT1, GTF2H1, GUCY1A1, H19, H2AC18, H2AC19, H2AC20, H2AX, H3-3A, H3-3B, H3C1, H3C10, H3C11, H3C12, H3C2, H3C3, H3C4, H3C6, H3C7, H3C8, H4C1, H4C11, H4C12, H4C13,
H4C14, H4C15, H4C16, H4C2, H4C3, H4C4, H4C5, H4C6, H4C8, H4C9, HAMP, HAP1, HAPLN4, HAS1, HAS2, HAVCR1, HAVCR2, HBEGF, HBP1, HCA1, HCLS1, HDAC1, HDAC2, HDAC3, HDAC4,
HDAC6, HDAC9, HDGF, HEATR1, HEATR3, HERPUD1, HES1, HES5, HES6, HEXA, HEXB, HFE, HGF, HHIP, HIC1, HIF1A, HIPK2, HK1, HK2, HLA-A, HLA-B, HLA-C, HLA-DMA, HLA-DRB1, HLA-DRB4,
HLA-DRB6, HLA-DRB9, HLA-E, HLA-G, HMBOX1, HMBS, HMG20B, HMGA1, HMGA2, HMGB1, HMGB2, HMGN5, HMMR, HMOX1, HNF4A, HNRNPA1, HNRNPF, HNRNPK, HNRNPU, HOOK2, HOPX, HOTAIR, HOXA10, HOXA11-AS, HOXA13,
HOXA3, HOXA9, HOXA@, HOXB1, HOXD10, HOXD9, HP, HPGDS, HPR, HPSE, HRAS, HRC, HRG, HSDL2, HSF1, HSP90AA1, HSP90AA2P, HSP90B1, HSPA1A, HSPA1B, HSPA4, HSPA5, HSPA8, HSPB1, HSPB2,
HSPB3, HTATIP2, HTC2, HTR1A, HTR1D, HTR1E, HTR2C, HTR5A, HTR6, HYAL1, HYAL2, HYAL3, HYOU1, IBSP, ICAM1, ICOSLG, ID1, ID2, ID4, IDH1, IDH2, IDO1, IER3, IFI27, IFITM1,
IFNA1, IFNA13, IFNB1, IFNG, IGF1, IGF1R, IGF2, IGF2BP2, IGF2BP3, IGFBP1, IGFBP2, IGFBP3, IGFBP4, IGFBP6, IGFBP7, IGSF1, IGSF8, IKBKB, IKBKE, IL10, IL12A, IL12B, IL13, IL13RA1, IL13RA2,
IL17A, IL17C, IL17D, IL17RA, IL1A, IL1B, IL2, IL21, IL22, IL23A, IL24, IL27, IL2RA, IL2RB, IL33, IL4, IL4R, IL6, IL6R, IL6ST, IL7, ILK, IMPA1, INA, ING1,
ING2, ING4, INSR, INTS6, INTU, IQCJ, IQGAP1, IQSEC2, IRAK4, IRF1, IRF3, IRF5, IRF7, IRF9, IRGM, ISG20, ITGA2B, ITGA3, ITGA5, ITGA6, ITGAM, ITGAV, ITGAX, ITGB1, ITGB3,
ITGB6, ITGB8, ITK, ITSN1, JAG1, JAK2, JAM2, JAM3, JARID2, JUN, JUNB, JUND, KANK2, KAT2A, KAT2B, KAT5, KCNA10, KCNA3, KCNA5, KCND3, KCNJ10, KCNJ3, KCNK1, KCNMA1, KCNMB1,
KCNN4, KDM1A, KDM1B, KDM6B, KDR, KEAP1, KHDRBS1, KHSRP, KIAA1549, KIF14, KIF23, KIF2A, KIF5B, KIR3DL3, KIT, KLF4, KLF6, KLF8, KLF9, KLK2, KLRC4-KLRK1, KLRK1, KMT2A, KMT2B, KMT2D,
KNG1, KRIT1, KRT1, KYAT1, L1CAM, LAMA4, LAMA5, LAMB1, LAMB2, LAMC2, LAMTOR2, LARP4B, LARP6, LATS1, LCN2, LDHA, LDLR, LEF1, LEP, LEPR, LETMD1, LGALS1, LGALS14, LGALS3, LGI1,
LGI4, LGR5, LHFPL6, LHX1, LHX9, LIF, LIG1, LIG4, LILRB1, LIMS1, LIN28A, LINC-ROR, LINC01116, LINC01139, LINC01194, LLGL1, LMF1, LMLN, LMO2, LMO3, LNCR1, LNCR3, LNX1, LOC100507703, LOC101930123,
LOC102723996, LOC110806263, LOX, LPAR2, LRIG1, LRIG2, LRIG3, LRP1, LRP5, LRRC4, LTF, LUM, LYN, LYVE1, LYZ, LZTR1, MACC1, MAD1L1, MAG, MAGEA2, MAGEA6, MAGED1, MAGED4, MAGED4B, MAGI3,
MAK16, MALAT1, MAML2, MAN2A2, MAP1B, MAP1LC3B, MAP2, MAP2K1, MAP2K3, MAP2K4, MAP2K7, MAP3K14, MAP3K21, MAP3K5, MAP4K4, MAPK1, MAPK13, MAPK14, MAPK3, MAPK8, MAPK9, MAPKAP1, MAPKAPK2, MARCKS, MARCKSL1,
MARK2, MARK4, MATN1, MBD2, MBD4, MBL2, MBL3P, MBP, MBTPS1, MCAT, MCL1, MCM2, MCM3, MCM7, MCPH1, MCRS1, MCTS1, MCUB, MDK, MDM2, MDM4, ME1, MECOM, MEFV, MEG3,
MELK, MERTK, MET, METAP2, MFGE8, MFT2, MGLL, MGMT, MGP, MIA, MIB1, MICA, MICB, MICE, MIF, MIF-AS1, MIIP, MIP, MIR100, MIR106A, MIR106B, MIR107, MIR10A, MIR10B, MIR1202,
MIR122, MIR1224, MIR125A, MIR126, MIR1275, MIR129-2, MIR130A, MIR130B, MIR132, MIR134, MIR136, MIR137, MIR139, MIR140, MIR141, MIR142, MIR143, MIR144, MIR145, MIR146A, MIR146B, MIR148A, MIR149, MIR152, MIR155,
MIR155HG, MIR1587, MIR16-1, MIR17, MIR17HG, MIR181A2, MIR181D, MIR182, MIR183, MIR184, MIR185, MIR186, MIR188, MIR18A, MIR193B, MIR195, MIR196B, MIR199A1, MIR199A2, MIR199B, MIR200A, MIR200B, MIR202, MIR203A, MIR204,
MIR205, MIR20A, MIR21, MIR210, MIR211, MIR214, MIR215, MIR216B, MIR219A1, MIR221, MIR222, MIR223, MIR23A, MIR23B, MIR26B, MIR27A, MIR296, MIR29A, MIR29B1, MIR29B2, MIR29C, MIR302B, MIR302C, MIR30A, MIR30B,
MIR30E, MIR31, MIR3175, MIR320A, MIR326, MIR328, MIR335, MIR338, MIR340, MIR342, MIR34A, MIR361, MIR363, MIR367, MIR371A, MIR372, MIR373, MIR381, MIR383, MIR409, MIR410, MIR424, MIR429, MIR4295, MIR4518,
MIR451A, MIR452, MIR483, MIR486-1, MIR489, MIR491, MIR494, MIR497, MIR504, MIR520C, MIR524, MIR539, MIR543, MIR580, MIR584, MIR592, MIR603, MIR613, MIR6165, MIR622, MIR628, MIR637, MIR646, MIR650, MIR656,
MIR663A, MIR675, MIR873, MIR885, MIR92B, MIR93, MIR95, MIR96, MITF, MKI67, MKNK1, MKS1, MLH1, MLH3, MLLT10, MME, MMP1, MMP12, MMP13, MMP14, MMP15, MMP19, MMP2, MMP28, MMP3,
MMP7, MMP9, MMRN1, MPG, MPI, MRC1, MRC2, MRPL28, MSC, MSH2, MSH3, MSH4, MSH6, MSI1, MSMB, MSN, MSR1, MST1, MST1R, MT-CO1, MT-CO2, MT-ND6, MT1A, MT1B, MT1E,
MT1F, MT1G, MT1H, MT1IP, MT1JP, MT1L, MT1M, MT1X, MTA2, MTAP, MTDH, MTG1, MTHFR, MTNR1A, MTOR, MTRR, MUL1, MVP, MXD1, MXI1, MYB, MYBL1, MYBL2, MYBPH, MYC,
MYCL, MYCN, MYH2, MYL11, MYL2, MYLK, MYT1L, NAA25, NAA30, NAMPT, NANOG, NAPSA, NAT2, NBEAL1, NBN, NCAM1, NCR1, NCR3LG1, NDC80, NDRG1, NDRG2, NDUFA13, NEAT1, NEDD4, NEDD9,
NEFL, NEO1, NES, NEUROD1, NF1, NF2, NFATC2, NFATC4, NFE2L2, NFIC, NFKB1, NFKB2, NFKBIA, NGB, NGF, NGFR, NHERF1, NHERF2, NLK, NLRP2, NME1, NMI, NOB1, NOD2, NOG,
NOP2, NOP53, NOS1, NOS2, NOS3, NOTCH1, NOTCH2, NOTCH3, NOTCH4, NOVA1, NOX1, NOX4, NPM1, NPTX2, NPY, NQO1, NR0B2, NR1I2, NR1I3, NR2E1, NR3C1, NRAS, NRCAM, NREP, NRG1,
NRGN, NRP1, NRP2, NRXN3, NSD1, NSUN5, NT5C2, NT5E, NTF3, NTN4, NTRK1, NTRK2, NTRK3, NTS, NTSR1, NUCLEOLIN, NUMB, NUMBL, NUP62, NXT1, OCLN, ODC1, OIP5-AS1, OLIG1, OLIG2,
OMG, OPCML, OPN1LW, OPRK1, OPRM1, ORAI1, ORMDL3, OSM, OSMR, OXCT1, P2RX1, P2RX2, P2RX3, P2RX4, P2RX5, P2RX6, P2RX7, P2RY1, P2RY2, P4HA1, P4HB, PAEP, PAG1, PAK4, PAK5,
PAM, PANX1, PANX2, PAQR3, PARG, PARK7, PARP1, PAWR, PAX3, PAX6, PBK, PBOV1, PC, PCA3, PCBP4, PCDHGA11, PCLAF, PCMT1, PCNA, PCSK6, PDCD1, PDCD4, PDCD5, PDE5A, PDGFA,
PDGFB, PDGFRA, PDGFRB, PDIK1L, PDK1, PDLIM1, PDLIM5, PDPN, PEA15, PEBP1, PEBP4, PECAM1, PEG3, PER1, PF4, PFKFB4, PFN1, PGAM1, PGF, PHC1, PHEX, PHF20, PHGDH, PHLDB1, PHLPP1,
PHLPP2, PIAS3, PID1, PIK3C2B, PIK3CA, PIK3CB, PIK3CD, PIK3CG, PIK3R1, PIK3R3, PIK3R4, PIN1, PITX2, PIWIL1, PIWIL2, PKD2, PKM, PKP2, PLA2G4A, PLA2G4C, PLAT, PLAU, PLAUR, PLB1, PLCG1,
PLD1, PLD2, PLEK, PLG, PLK1, PLOD2, PLP1, PLXNB3, PMEL, PMP22, PMS1, PMS2, PNO1, PNP, PNPLA2, POFUT1, POLB, POLD1, POLD3, POLDIP2, POLM, POMC, POSTN, POT1, POTEH,
POU5F1, PPARG, PPIF, PPIG, PPIL1, PPIL3, PPM1D, PPP1R13L, PPP1R15A, PPP1R2C, PPP1R9B, PPP2R2C, PPP3CC, PPP4C, PRAP1, PRDM1, PRDM2, PRDX1, PRDX2, PREP, PRIMA1, PRKAA1, PRKAA2, PRKAB1, PRKAR1A,
PRKCA, PRKCD, PRKCE, PRKCI, PRKDC, PRKG2, PRKN, PRL, PRMT1, PRMT5, PRNP, PROM1, PROX1, PRRT2, PRRX1, PRSS22, PRSS55, PRSS8, PSD, PSD3, PSD4, PSEN1, PSEN2, PSIP1, PSMA5,
PSMB4, PSMD9, PSMG1, PTBP1, PTBP2, PTCH1, PTEN, PTGES, PTGS1, PTGS2, PTHLH, PTK2, PTK2B, PTN, PTP4A3, PTPA, PTPN11, PTPN6, PTPN9, PTPRD, PTPRJ, PTPRK, PTPRU, PTPRZ1, PTPRZ2,
PTTG1, PTX3, PVR, PVT1, PWAR1, PWAR4, PWAR5, PXN, PYGO2, QKI, RAB22A, RAB27A, RAB34, RAB3GAP2, RAB5A, RAB8A, RABGEF1, RAC1, RAC2, RAC3, RAD51, RAD51B, RAD52, RAD54L, RAF1,
RALBP1, RAMP3, RANBP2, RANGAP1, RAP1A, RAPGEF2, RARB, RARRES2, RASA1, RASGRF1, RASGRP3, RASL10A, RASSF1, RASSF10, RASSF2, RASSF3, RASSF4, RASSF5, RAVER2, RB1, RBBP6, RBL2, RBM14, RBM14-RBM4, RBM45,
RBMS3, RBP1, RBPJ, RDX, RECK, REG1A, RELA, RELB, RERE, REST, REV3L, RFX1, RGCC, RGS3, RGS4, RHOA, RHPN2, RICTOR, RIN2, RINT1, RIPK1, RMC1, RMDN1, RMDN2, RMDN3,
RNASE3, RNASEH2B, RND3, RNF135, RNF19A, RNF41, ROBO1, ROBO4, ROCK1, ROCK2, ROMO1, ROS1, RPL11, RPL13A, RPL36A, RPP14, RPS15, RPS6, RPS6KB1, RPTOR, RSF1, RSPO1, RSU1, RTEL1, RTEL1-TNFRSF6B,
RTN4, RTN4R, RUNX1, RUNX2, RUNX3, S100A1, S100A13, S100A16, S100A4, S100A6, S100A9, S100B, S1PR2, SAGE1, SAI1, SALL4, SAMHD1, SAMSN1, SAP30BP, SART3, SATB1, SCAF11, SCARA5, SCFV, SCG5,
SCN8A, SCNN1D, SCUBE2, SCYL1, SDC1, SDC3, SDHAF2, SEA, SEL1L, SEMA3A, SEMA3B, SEMA3C, SEMA3D, SEMA3F, SEMA3G, SEMA5A, SEMA6A, SERPINB1, SERPINB2, SERPINE1, SERPINF1, SERPING1, SERPINH1, SESN2, SETD2,
SF3B6, SFRP1, SFRP2, SFRP4, SGK1, SGSM3, SH3GL1, SH3GL2, SH3GL3, SHARPIN, SHBG, SHC3, SHH, SIGLEC7, SIM2, SIRT1, SIRT2, SIRT3, SIX1, SKI, SKP2, SLAMF1, SLC12A2, SLC12A9, SLC15A1,
SLC16A1, SLC16A3, SLC16A4, SLC16A8, SLC18A1, SLC1A2, SLC22A17, SLC22A3, SLC25A3, SLC27A3, SLC2A1, SLC2A14, SLC2A3, SLC2A4RG, SLC30A10, SLC30A5, SLC35A1, SLC37A4, SLC38A3, SLC39A3, SLC39A4, SLC44A1, SLC4A1, SLC50A1, SLC52A1,
SLC52A2, SLC5A5, SLC5A8, SLC67A1, SLC6A3, SLC7A11, SLC7A5, SLC7A7, SLC8A2, SLC9A1, SLCO6A1, SLFN5, SLIT1, SLIT2, SLIT3, SMAD2, SMAD3, SMAD4, SMAD6, SMAD7, SMARCA1, SMARCA2, SMARCA4, SMARCA5, SMARCB1,
SMC4, SMN1, SMN2, SMPD1, SMPD2, SNAI1, SNAI2, SND1, SNED1, SNHG1, SNHG15, SNHG16, SNORD76, SNRNP70, SOAT1, SOCS3, SOD1, SOD2, SOD3, SORT1, SOS1, SOSTDC1, SOX10, SOX11, SOX2,
SOX21, SOX4, SOX5, SOX6, SOX9, SP1, SP3, SPARC, SPARCL1, SPDYA, SPG7, SPHK1, SPHK2, SPHKAP, SPINT2, SPOCK2, SPOP, SPP1, SPRED1, SPRY2, SPTLC2, SPZ1, SQSTM1, SRC, SRD5A1,
SRF, SRI, SRPK1, SRPRB, SRRM2, SSAV1, SST, SSTR1, SSTR2, SSTR4, ST13, ST14, ST6GAL1, ST6GALNAC5, ST7-AS1, ST7L, STAG2, STAR, STAT1, STAT3, STAT6, STC1, STIM1, STIP1, STK11,
STK17A, STMN1, STMN3, STN1, STOML2, STOML3, STUB1, STX1A, STYK1, SUB1, SULF2, SULT1A1, SULT2A1, SUMO1, SUZ12, SV2A, SYBU, SYT1, TAC1, TAC4, TACC3, TACR1, TAFAZZIN, TANK, TAP1,
TAT, TAX1BP3, TBC1D9, TCF4, TCF7L2, TCHP, TEAD1, TEK, TEP1, TERC, TERF1, TERF2IP, TERT, TET1, TET2, TFAM, TFAP2A, TFG, TFPI2, TFRC, TGFA, TGFB1, TGFB2, TGFBI, TGFBR2,
TGM2, THBS1, THBS2, THEM4, TICAM2, TIGAR, TIMELESS, TIMM8A, TIMP1, TIMP2, TIMP3, TIMP4, TIPARP, TJP1, TLR2, TLR4, TLR9, TMED7, TMED7-TICAM2, TMEFF2, TMEM18, TMEM59, TMEM97, TMPRSS13, TMSB4X,
TNC, TNF, TNFAIP2, TNFRSF10A, TNFRSF10B, TNFRSF10C, TNFRSF10D, TNFRSF11A, TNFRSF11B, TNFRSF12A, TNFRSF13B, TNFRSF17, TNFRSF19, TNFRSF1B, TNFRSF4, TNFRSF6B, TNFRSF9, TNFSF10, TNFSF12, TNFSF12-TNFSF13, TNFSF13, TNFSF4, TNK2, TNKS, TNMD,
TOP2A, TP53, TP53BP1, TP53INP1, TP53TG1, TP73, TPCN1, TPD52L2, TPI1, TPM3, TPPP3, TPT1, TPX2, TRA, TRADD, TRAF1, TRAF2, TRAF5, TRAF6, TRAM1, TRAT1, TREH, TREM2, TREX1, TRIB1,
TRIM11, TRIM13, TRIM24, TRIM27, TRIM28, TRIM3, TRIM8, TRIP6, TRP-AGG2-6, TRPC1, TRPC6, TRPM7, TRPV1, TRPV2, TSACC, TSC1, TSC2, TSPAN8, TSPO, TSPYL1, TSPYL5, TTR, TUG1, TWIST1, TXN,
TYMP, TYR, UBD, UBE2C, UBE2I, UBE2N, UBE3C, UBXN1, UCA1, UCN, UCN3, UGT1A, UHRF1, ULK1, ULK2, UMOD, UPRT, UQCRFS1, USP15, VAMP7, VAT1, VCAM1, VCAN, VCL, VDR,
VEGFA, VEGFC, VEGFD, VHL, VIM, VPS51, VSNL1, VTI1A, VTN, WASL, WDR11, WEE1, WIF1, WLS, WNK1, WNK2, WNT1, WNT2, WNT3A, WNT5A, WRN, WT1, WWOX, WWTR1, XAF1,
XBP1, XCL1, XIAP, XIST, XPO1, XRCC1, XRCC3, XRCC4, XRCC5, XRCC6, XRCC6P5, YAP1, YBX1, YEATS4, YY1, ZAP70, ZBTB16, ZBTB46, ZBTB7A, ZDHHC5, ZEB1, ZEB2, ZFAS1, ZFP36, ZFP42,
ZFPM2, ZFTA, ZFX, ZGPAT, ZHX2, ZMYND10, ZNF217, ZNF296, ZNF654, ZNRD2

Gene set: Glioma
